Compound: levodopa
Species: Homo sapiens
Database: DSigDB
Evidence: approved drug, PubChem bioassay activity

Targets (29):
- MBD2 (methyl-CpG binding domain protein 2)
- PSIP1 (PC4 and SRSF1 interacting protein 1): IC50 0.52611 uM; IC50 0.66165 uM
- CA6 (carbonic anhydrase 6)
- CA2 (carbonic anhydrase 2)
- CA5B (carbonic anhydrase 5B)
- UHRF1 (ubiquitin like with PHD and ring finger domains 1)
- FYN (FYN proto-oncogene, Src family tyrosine kinase): IC50 2.146 uM
- LCK (LCK proto-oncogene, Src family tyrosine kinase): IC50 3.729 uM
- CA4 (carbonic anhydrase 4)
- FEN1 (flap structure-specific endonuclease 1): Potency 3.7686 uM
- SIRT5 (sirtuin 5)
- EGFR (epidermal growth factor receptor): IC50 2.88 uM
- CA1 (carbonic anhydrase 1)
- BLM (BLM RecQ like helicase): Potency 1.358 uM
- CA14 (carbonic anhydrase 14)
- CA3 (carbonic anhydrase 3)
- MPHOSPH8 (M-phase phosphoprotein 8): Potency 7.5193 uM
- TRA (T cell receptor alpha locus)
- CBX1 (chromobox 1): Potency 19.9526 uM; Potency 31.6228 uM
- WRN (WRN RecQ like helicase): Potency 4.2943 uM; Potency 6.7016 uM
- CA5A (carbonic anhydrase 5A)
- DRD1 (dopamine receptor D1): Potency 8.1995 uM
- CA12 (carbonic anhydrase 12)
- DRD3 (dopamine receptor D3)
- POLK (DNA polymerase kappa): Potency 1.0 uM; Potency 11.9173 uM; Potency 22.3872 uM
- AR (androgen receptor): Ratio Potency (uM) 2.78822 uM
- IL1B (interleukin 1 beta)
- POLI (DNA polymerase iota): Potency 3.3587 uM; Potency 22.3872 uM
- POLH (DNA polymerase eta): Potency 7.5686 uM; Potency 31.6228 uM
